hsa-miR-144-5p
Homo sapiens, ENCORI (starBase), predicted sites supported by Argonaute CLIP-seq

Targets (130):
AC118553.2 ACBD5 ACTG1 ANKRD52 AP2B1 ARF6 ARID3A ARL5A ATE1 ATP6V1C1 ATP6V1H BAG4 BCAT1 BMI1 BRD3 BTAF1 C18orf32 CAND1 CCNT1 CCNYL1 CDC42BPA CDC5L CEBPA CEMIP CIAPIN1
CLINT1 COL8A1 COX19 CPEB4 CPNE3 DIRAS2 DMTN DR1 DST EIF1AX EPB41 F2R FAM76B FAR1 FBXL19 FERMT2 FSAF1 FZD3 GLUL GPM6B GRIN1 GSK3B HBP1 HDAC1 HIC1
HNRNPA0 HOXA13 HSF2 HYCC2 INO80D IRS2 LARP1 LCOR MARCKS MBNL1 MBNL2 MID1 MKLN1 MMD MMP10 MRPL19 MRTFB MSN MTPAP MYO5A NBEAL1 NCOA2 NCOA4 NCOA7 NCS1
NDEL1 NOVA1 NT5E PDXK PGRMC2 PIN4 PPM1B PPP1CB PRDM2 PTBP3 PTPRA RASA1 RBMS1 RDH14 REEP3 REV3L RGS5 RNF144B RNGTT RPL17-C18orf32 RRAGC RUFY3 SCN1A SELENOF SEPTIN7
SH3BGRL SHQ1 SLC30A1 SLC35F5 SLC71A1 SMARCA2 SPTSSA SRSF11 STC1 STK17B STX2 SVIP SYNJ1 SYT4 TEAD1 TMED10 TMEM39A TOP1 TRAF3 TRPS1 UHMK1 VCPIP1 VGLL3 VLDLR YWHAB
ZFHX4 ZMIZ1 ZNF292 ZNF711 ZSWIM6
